Transcription factor: EGR2 (early growth response 2)
Species: Homo sapiens
Database: ChEA3 tissue library, liver
Content: genes co-expressed with the factor in samples of this tissue

Co-expressed genes (300):
EGR1, PROK1, FKBP7, PRAC2, RP11-69I13.1, RPL36P1, RPS15AP32, DLK1, ANKRD36P1, RP4-799G3.1, RP11-119H12.5, BTBD17, RP11-812D23.1, SPRR2E, DIRC1, RPL35AP32, RP11-411B10.8, RP11-325P15.2, RP11-151G12.2, TMEM190, RP11-536C10.14, CIB4, RP11-25D10.2, LUM, WFDC10B,
AC074367.1, SERPINE2, RP11-318K12.3, GARIN4, OR4A49P, OSTN, RP11-404F10.6, PMP22, OR10A2, TGFBR3, RP1-161N10.1, EGR3, RP11-91P24.3, GPM6B, LINC02572, CTD-3145H4.1, CXCL14, RP13-565O16.2, COX7A2P2, CH17-140K24.8, CALML5, TRIB1, ARC, NPY, RP11-626I20.1,
FBXO47, ACP3, MATN2, NR4A1, RP11-252P18.1, FOSB, IL33R, BAMBI, KLF10, CRYAB, OR7E66P, CILP2, MMP23A, HTR7, PYDC1, ST6GALNAC5, LIPK, AC009502.1, CD83, HPSE2, PLAGL1, SCG2, ZC3H12A, ASS1P6, JUNB,
FAM90A11, RP11-507K13.6, FABP5P1, CSRNP1, IL18R1, RP11-389C8.1, CSRP2, MCL1, RP11-834C11.12, ATF3, GAPDHP57, KLF4, CCDC184, CBX3P3, SOAT1, ADAMTS1, NR4A3, NPY5R, SPATA31F3, IGFBP3, MC4R, RP11-474L23.3, TREM1, C6orf58, RP11-173M1.5,
HNRNPCP4, BTF3P9, ADAM18, NFKBIZ, NFE2L2, RAB1A, TYRP1, IER2, KLHL15, SYNGR4, MCRIP2P1, IFITM1, CCL7, EGR4, GPR183, WEE1, NR4A2, RP5-1042K10.12, NFIL3, CAPNS2, CPA1, CEBPD, JUN, ARL5AP3, MFAP4,
PLIN2, COL25A1, CSGALNACT2, RP11-554D14.2, PHB1P18, ETS2, RCAN1, MAP3K8, TGIF1, OTUD1, PLK3, KLF6, ANGPTL1, PDE4B, RP11-54D18.2, IRS2, C9orf72, TSC22D2, PPIL4, CYP1B1, GNAI1, ZFAND5, BTBD19, TIMP4, RP11-12A2.1,
RP11-83M16.3, HMGCLL1, PLAUR, CHRDL2, KLF9, CTSL, ASPN, CATSPER4, RSPO2, IL1B, GADD45B, GEM, ARL5B, PNRC1, GPBAR1, CPSF4L, RP11-110J1.2, C5AR1, RP1-229K20.5, WFDC1, DUSP10, HECA, RUFY4, STRA6, DASS-161H22.6,
MMP19, GRID2, ZNF641, CASP12, SOCS6, SERPINB8, CCL8, ZSWIM5P3, P4HA2, RP11-561B11.1, NFAM1, FRMD4B, BCAS2, INSL3, LOX, SERINC3, ZFP36, RP11-640B6.1, HES1, OSM, TCIM, GPR84, TANK, VNN3P, NLRP3,
LITAF, KLF2, WAS, TIPARP, COPS8, MXD1, PHLDA1, IGHV3-54, BTG2, SPI1, TGDS, FBXW7, SPOCK3, LAMC3, SOCS2, ID2, OR2B11, BHLHE40, PLD3, MAFF, DCAF12L2, IGHV3-72, HK3, SEMA6D, KDELR3,
TNFAIP3, COL15A1, LONRF1, APOBR, DEFA1B, ELANE, HGF, CCL3L3, CFAP144P2, IGHJ3P, CTSG, ITGAX, AZU1, RND3, CEBPB, DUSP6, IGHA2, MMP9, SLC38A9, RBMXP4, LTF, MMP25, ID4, CEBPE, PRTN3,
EPHA3, ZNF770, TP53AIP1, PRRT4, SIRT1, TEKT3, AP000344.4, HBEGF, NAB2, STARD6, DEFA3, IGHG2, PIGK, CA1, RP11-1166P10.8, RP11-229P13.27, SLC11A1, IGFBP6, RP11-437B10.1, CETN3, IGHV3OR16-9, MTCYBP22, MLNR, TIMP1, DEFA1,
IGHV3-7, ITPRIP, CNBP, MPO, IGHV3-71, CH17-60O17.7, FEM1C, MIDEAS, OSCAR, LILRB2, TAMALIN, SOCS3, FPR2, SCML1, SDCBP, PLEKHO2, EDNRB, SERTAD1, IGHA1, RETN, CILP, KCNH4, PGLYRP1, RP11-745A24.1, FMNL1
